Organism: Gallus gallus
Source: Gene Ontology annotations
Aspect: biological process
Evidence codes: IEA electronic annotation

Genes annotated directly (2):
- KDM2B (lysine demethylase 2B): involved in, IEA
- AQP1 (aquaporin 1): involved in, IEA

GO term: lateral ventricle development
The process whose specific outcome is the progression of the lateral ventricles over time, from the formation to the mature structure. The two lateral ventricles are a cavity in each of the cerebral hemispheres derived from the cavity of the embryonic neural tube. They are separated from each other by the septum pellucidum, and each communicates with the third ventricle by the foramen of Monro, through which also the choroid plexuses of the lateral ventricles become continuous with that of the third ventricle.
Identifier: GO:0021670
Parent terms: is a animal gross anatomical part developmental process; part of telencephalon development; part of ventricular system development
